GO term: methylmalonate-semialdehyde dehydrogenase (acylating, NAD+) activity
Species: Drosophila melanogaster
Database: Gene Ontology annotations
Description: Catalysis of the reaction: 2-methyl-3-oxopropanoate + CoA + NAD+ = propanoyl-CoA + hydrogencarbonate + NADH + H+. Can also use malonate (3-oxopropanoate) as a substrate. The reaction occurs in two steps with the decarboxylation process preceding CoA-binding. Bicarbonate rather than CO2 is released as a final product.
Identifier: GO:0004491
Parent terms: is a oxidoreductase activity, acting on the aldehyde or oxo group of donors, NAD or NADP as acceptor
Aspect: molecular function
Evidence codes: IBA biological aspect of ancestor; IEA electronic annotation; ISS sequence or structural similarity

Genes annotated directly (1):
- CG17896 (uncharacterized protein): enables, IEA; ISS; IBA
